ethmoid sinusitis
Rattus norvegicus, Alliance of Genome Resources disease annotations

A sinusitis which involves infection of ethmoid sinuses that causes pain or pressure behind and between the eyes, tearing, and headache over the forehead.

Identifier: DOID:9507
Synonyms: ethmoidal sinusitides; ethmoidal sinusitis; ethmoiditis; ethmoid sinusitides
Parent terms: is a sinusitis
Evidence codes: IEA electronic annotation

Associated genes (2):
- Ccl7 (C-C motif chemokine ligand 7): marker via orthology, IEA based on CCL7 (Hsa)
- Ccl12 (C-C motif chemokine ligand 12): marker via orthology, IEA based on CCL7 (Hsa)
